sulfite oxidase activity
Mus musculus, Gene Ontology annotations

Catalysis of the reaction: H2O + O2 + sulfite = H2O2 + H+ + sulfate.

Identifier: GO:0008482
Synonyms: sulphite oxidase activity
Parent terms: is a oxidoreductase activity, acting on a sulfur group of donors, oxygen as acceptor
Aspect: molecular function
Evidence codes: IBA biological aspect of ancestor; IEA electronic annotation; ISO sequence orthology; ISS sequence or structural similarity

Genes annotated directly (1):
- Suox (sulfite oxidase): enables, IEA; ISS; IBA; ISO
